# positive regulation of peptidyl-serine phosphorylation (GO:0033138)

Organism: Drosophila melanogaster
Source: FlyEnrichr library GO Biological Process GeneRIF
Set type: genes linked to the term through PubMed papers that mention both

Genes (18):
- 192347
- Abl (Abl tyrosine kinase)
- aPKC (atypical protein kinase C)
- Buffy (buffy)
- ci (cubitus interruptus)
- CycG (Cyclin G)
- CycT (Cyclin T)
- Doa (Darkener of apricot)
- dsh (dishevelled)
- E(spl)m8-HLH (Enhancer of split m8, helix-loop-helix)
- Egfr (Epidermal growth factor receptor)
- fz (frizzled)
- gogo (golden goal)
- hh (hedgehog)
- l(2)gl (lethal (2) giant larvae)
- N (Notch)
- smo (smoothened)
- mTor (mechanistic Target of rapamycin)
